Cornelia de Lange syndrome 6
Danio rerio, Alliance of Genome Resources disease annotations

A Cornelia de Lange syndrome characterized by malformations affecting multiple systems that has material basis in heterozygous mutation in the BRD4 gene on chromosome 19p13.

Identifier: DOID:0060970
Synonyms: CDLS6
Parent terms: is a autosomal dominant disease; is a Cornelia de Lange syndrome
Evidence codes: IEA electronic annotation

Associated genes (1):
- brd4 (bromodomain containing 4): implicated via orthology, IEA based on BRD4 (Hsa)
